# negative regulation of intrinsic apoptotic signaling pathway by p53 class mediator

Organism: Sus scrofa
Source: Gene Ontology annotations
Aspect: biological process
Evidence codes: IBA biological aspect of ancestor; IEA electronic annotation

Any process that stops, prevents or reduces the frequency, rate or extent of intrinsic apoptotic signaling pathway by p53 class mediator.

Genes annotated directly (2):
- KDM1A (lysine demethylase 1A): involved in, IEA
- MDM2 (MDM2 proto-oncogene): involved in, IBA; IEA

Further genes annotated to more specific terms (6):
- ATAD5 (ATPase family AAA domain containing 5)
- BCL2L12 (BCL2 like 12)
- CD44 (CD44 molecule)
- CD74 (CD74 molecule)
- MARCHF7 (membrane associated ring-CH-type finger 7)
- MIF (macrophage migration inhibitory factor)

Identifier: GO:1902254
Synonyms: down regulation of intrinsic apoptotic signaling pathway by p53 class mediator; down regulation of intrinsic apoptotic signaling pathway by signal transduction by p53 class mediator; down-regulation of intrinsic apoptotic signaling pathway by p53 class mediator; down-regulation of intrinsic apoptotic signaling pathway by signal transduction by p53 class mediator; downregulation of intrinsic apoptotic signaling pathway by p53 class mediator; downregulation of intrinsic apoptotic signaling pathway by signal transduction by p53 class mediator
Parent terms: is a negative regulation of signal transduction by p53 class mediator; is a regulation of intrinsic apoptotic signaling pathway by p53 class mediator; is a negative regulation of intrinsic apoptotic signaling pathway
Regulates: negatively regulates intrinsic apoptotic signaling pathway by p53 class mediator
Child terms with annotated genes: negative regulation of intrinsic apoptotic signaling pathway in response to DNA damage by p53 class mediator (7)
